negative regulation of extracellular matrix constituent secretion
Sus scrofa, Gene Ontology annotations

Any process that decreases the rate, frequency, or extent the controlled release of molecules that form the extracellular matrix, including carbohydrates and glycoproteins by a cell or a group of cells.

Identifier: GO:0003332
Parent terms: is a regulation of extracellular matrix constituent secretion; is a negative regulation of extracellular matrix organization; is a negative regulation of secretion by cell
Regulates: negatively regulates extracellular matrix constituent secretion
Aspect: biological process
Evidence codes: IEA electronic annotation

Genes annotated directly: involved in, IEA (4):
- ADTRP (androgen dependent TFPI regulating protein)
- NOTCH1 (notch receptor 1)
- TNFRSF1A (TNF receptor superfamily member 1A)
- TNFRSF1B (TNF receptor superfamily member 1B)
